decreased total retina thickness
Mus musculus (genes given as human orthologs), Harmonizome dataset MPO Gene-Phenotype Associations

decreased width of the retina through the center plane (Mammalian Phenotype Ontology, MP_0011965)

Link: http://www.informatics.jax.org/searches/Phat.cgi?id=MP:0011965
Set type: phenotype
Association: gene-phenotype associations from phenotyping studies of knockout mice
Measurement: association by various assays depending on phenotype

Genes (9):
PRPH2, LAMB2, UNC119, PDE6B, MARCKSL1, CCND1, VSX2, ATOH7, MERTK
